# Salmon calcitonin

Organism: Homo sapiens
Source: DSigDB
Evidence: text mining of abstracts

Genes named with it (5):
- TCP1 (t-complex 1): PMID 19712023, 20730756, 22437792, 23238499, 21735706, 21823391
- GCG (glucagon): PMID 22452259, 20554932, 20554932, 22506938, 24858364, 24801386
- CEACAM1 (CEA cell adhesion molecule 1): PMID 22122987, 19747581, 23768926, 25078584, 23383549
- INS (insulin): PMID 21615667, 23793169, 22198815, 24858364, 24801386
- CALCR (calcitonin receptor): PMID 24643196, 21723215, 22768225, 21996094, 20412845, 22506938
